hepatitis C
Homo sapiens, Alliance of Genome Resources disease annotations

A viral hepatitis that results in inflammation located in liver, has material basis in hepatitis C virus (Hepacivirus hominis), which is transmitted by blood from an infected person enters the body of an uninfected person. The infection has symptom fever, has symptom fatigue, has symptom loss of appetite, has symptom nausea, has symptom vomiting, has symptom abdominal pain, has symptom clay-colored bowel movements, has symptom joint pain, and has symptom jaundice.

Identifier: DOID:1883
Synonyms: hepatitis C infection; hepatitis nonA nonB; NANBH; parenterally transmitted non A, non B hepatitis; parenterally-transmitted viral hepatitis, non-A, non-B; PT-NANBH
Parent terms: is a Human Viral Hepatitis; is a Flaviviridae Infections
Evidence codes: IAGP association of genotype and phenotype; IDA direct assay; IEA electronic annotation; IEP expression pattern; IMP mutant phenotype

Associated genes (119):
- ABCA1 (ATP binding cassette subfamily A member 1): implicated, IAGP PMID:28164591
- ABCB1 (ATP binding cassette subfamily B member 1): implicated, IAGP PMID:26922556; IAGP PMID:29155127
- ABCB11 (ATP binding cassette subfamily B member 11): implicated, IAGP PMID:29755014; IAGP PMID:29091211; IAGP PMID:22681771
- ACE (angiotensin I converting enzyme): implicated, IMP PMID:17106926 | marker via orthology, IEA based on Ace (Rno) | marker, IEP PMID:29641775
- ADAR (adenosine deaminase RNA specific): implicated, IAGP PMID:17979507; IAGP PMID:19434718; IAGP PMID:29906476
- ADIPOQ (adiponectin, C1Q and collagen domain containing): marker, IEP PMID:26293833
- AFP (alpha fetoprotein): implicated, IDA PMID:25914481
- AICDA (activation induced cytidine deaminase): marker, IEP PMID:26946048; IEP PMID:20189883; IEP PMID:26219420
- ANG (angiogenin): marker, IEP PMID:21848603
- APOA1 (apolipoprotein A1): marker, IEP PMID:19818291
- APOE (apolipoprotein E): implicated, IAGP PMID:12143056
- AURKA (aurora kinase A): marker, IEP PMID:20189883
- CCL2 (C-C motif chemokine ligand 2): marker, IEP PMID:24429361
- CCL5 (C-C motif chemokine ligand 5): implicated, IAGP PMID:29703961; IAGP PMID:15368437; IAGP PMID:12557141; 1 more | marker, IEP PMID:15770052
- CCND1 (cyclin D1): marker, IEP PMID:20189883
- CCND2 (cyclin D2): marker, IEP PMID:20189883
- CCR5 (C-C motif chemokine receptor 5): implicated, IAGP PMID:12055576; IAGP PMID:27304910; IAGP PMID:12873822; 1 more
- CD163 (CD163 molecule): marker, IEP PMID:26554542
- CD209 (CD209 molecule): implicated, IAGP PMID:27348632
- CD226 (CD226 molecule): marker, IEP PMID:21695691
- CD274 (CD274 molecule): marker, IEP PMID:20513078; IEP PMID:18086898
- CLDN1 (claudin 1): marker via orthology, IEA based on Cldn1 (Rno) | marker, IEP PMID:21412800 | implicated, IAGP PMID:19674288
- CLEC4M (C-type lectin domain family 4 member M): implicated, IAGP PMID:24283933
- CPT1A (carnitine palmitoyltransferase 1A): marker, IEP PMID:15685545
- CRP (C-reactive protein): implicated, IDA PMID:22333691
- CTLA4 (cytotoxic T-lymphocyte associated protein 4): implicated, IAGP PMID:12696006
- CXCL10 (C-X-C motif chemokine ligand 10): marker, IEP PMID:24668726; IEP PMID:25512630; IEP PMID:18775023; 1 more
- CXCL8 (C-X-C motif chemokine ligand 8): marker, IEP PMID:28163109; IEP PMID:21554996
- CYP27B1 (cytochrome P450 family 27 subfamily B member 1): implicated, IAGP PMID:21145801
- CYP2D6 (cytochrome P450 family 2 subfamily D member 6 (gene/pseudogene)): implicated, IDA PMID:10435724
- F2 (coagulation factor II, thrombin): marker, IEP PMID:28129465
- FOXP3 (forkhead box P3): marker, IEP PMID:17414718; IEP PMID:18673437
- GGT1 (gamma-glutamyltransferase 1): marker, IEP PMID:10934805
- GPT (glutamic--pyruvic transaminase): marker, IEP PMID:22922605
- GPT2 (glutamic--pyruvic transaminase 2): marker, IEP PMID:22922605
- GRAP2 (GRB2 related adaptor protein 2): implicated, IAGP PMID:15063762
- GSTM1 (glutathione S-transferase mu 1): implicated, IAGP PMID:17397002
- GSTT1 (glutathione S-transferase theta 1): implicated, IAGP PMID:17397002
- HLA-DPA1 (major histocompatibility complex, class II, DP alpha 1): implicated, IAGP PMID:24897020
- HLA-DPB1 (major histocompatibility complex, class II, DP beta 1): implicated, IAGP PMID:27601657 | marker, IEP PMID:28332201
- HLA-DQA1 (major histocompatibility complex, class II, DQ alpha 1): marker, IEP PMID:29248968 | implicated, IAGP PMID:9537846; IAGP PMID:8938158; IAGP PMID:25970464
- HLA-DQB1 (major histocompatibility complex, class II, DQ beta 1): implicated, IAGP PMID:22155912; IAGP PMID:21535077; IAGP PMID:27599887; 2 more
- HLA-DRB1 (major histocompatibility complex, class II, DR beta 1): implicated, IAGP PMID:18925312; IAGP PMID:17489060; IAGP PMID:21535077
- HLA-G (major histocompatibility complex, class I, G): implicated, IAGP PMID:19775370
- IDO1 (indoleamine 2,3-dioxygenase 1): marker, IEP PMID:25605587
- IFNA2 (interferon alpha 2): implicated, IDA PMID:17881538; IDA PMID:19152412; IDA PMID:21272456; 4 more | marker, IEP PMID:24983321
- IFNAR1 (interferon alpha and beta receptor subunit 1): implicated, IAGP PMID:21756311
- IFNG (interferon gamma): implicated, IAGP | marker, IEP PMID:17553896
- IFNL1 (interferon lambda 1): implicated, IAGP PMID:24269996 | marker, IEP PMID:21145813; IEP PMID:30926417; IEP PMID:23071503
- IFNL3 (interferon lambda 3): implicated, IAGP PMID:24522196; IAGP; IAGP PMID:23730840; 12 more
- IFNL4 (interferon lambda 4 (gene/pseudogene)): marker, IEP PMID:28036111 | implicated, IAGP PMID:25883387; IAGP PMID:25419220; IAGP PMID:26032235; 23 more
- IGF2 (insulin like growth factor 2): implicated, IAGP PMID:16750516
- IL10 (interleukin 10): marker, IEP PMID:19302182; IEP PMID:25708446; IEP PMID:26095186 | implicated, IAGP PMID:26095186; IAGP PMID:28340949; IAGP PMID:29247709
- IL12A (interleukin 12A): implicated, IAGP PMID:27819525 | marker, IEP PMID:30243010
- IL12B (interleukin 12B): implicated, IAGP PMID:15871664
- IL13 (interleukin 13): marker, IEP PMID:17553896
- IL18 (interleukin 18): implicated, IAGP PMID:18781864; IAGP PMID:26486291; IAGP PMID:19455410; 1 more | marker, IEP PMID:21984735; IEP PMID:19740312; IEP PMID:27927859
- IL1B (interleukin 1 beta): marker, IEP PMID:21623661
- IL2 (interleukin 2): marker, IEP PMID:17553896; IEP PMID:12673448
- IL21 (interleukin 21): marker, IEP PMID:24170093
- IL27 (interleukin 27): implicated, IAGP PMID:27221901
- IL32 (interleukin 32): marker, IEP PMID:21381070
- IL4 (interleukin 4): marker, IEP PMID:28368861; IEP PMID:23591975; IEP PMID:25708446 | implicated, IAGP PMID:22594992; IAGP PMID:28368861
- IL6 (interleukin 6): implicated, IAGP PMID:28340949; IAGP PMID:27812403
- IRF5 (interferon regulatory factor 5): marker, IEP PMID:27942586; IEP PMID:28259968
- IRF9 (interferon regulatory factor 9): marker, IEP PMID:26216956
- ISG15 (ISG15 ubiquitin like modifier): marker, IEP PMID:28036111
- ITPA (inosine triphosphatase): implicated, IAGP PMID:24519039
- KIR2DL2 (killer cell immunoglobulin like receptor, two Ig domains and long cytoplasmic tail 2): implicated, IAGP PMID:29446443
- KIR2DS1 (killer cell immunoglobulin like receptor, two Ig domains and short cytoplasmic tail 1): marker, IEP PMID:17553896
- KIR3DL1 (killer cell immunoglobulin like receptor, three Ig domains and long cytoplasmic tail 1): implicated, IAGP PMID:28225833 | marker, IEP PMID:19470388; IEP PMID:27239111
- KIR3DS1 (killer cell immunoglobulin like receptor, three Ig domains and short cytoplasmic tail 1): implicated, IAGP PMID:31977279; IAGP PMID:25700262; IAGP PMID:28225833; 1 more
- KLRC1 (killer cell lectin like receptor C1): marker, IEP PMID:17553896; IEP PMID:16322112; IEP PMID:20550548; 1 more
- KLRK1 (killer cell lectin like receptor K1): marker, IEP PMID:27091211; IEP PMID:21168454; IEP PMID:25148254; 2 more
- KRT18 (keratin 18): marker, IEP PMID:22404726; IEP PMID:23820504; IEP PMID:30839434; 1 more
- KRT8 (keratin 8): marker, IEP PMID:15368451
- LDLR (low density lipoprotein receptor): implicated, IAGP PMID:12209363
- LEP (leptin): marker, IEP PMID:11336170 | marker via orthology, IEA based on Lep (Rno)
- LEPR (leptin receptor): marker, IEP PMID:17060687
- LGALS3 (galectin 3): marker, IEP PMID:20189883
- MBL2 (mannose binding lectin 2): implicated, IAGP PMID:20570631; IAGP PMID:19703233; IAGP PMID:18336595; 1 more
- MIR107 (microRNA 107): marker, IEP PMID:24429361
- MIR122 (microRNA 122): marker, IEP PMID:24895202
- MIR146A (microRNA 146a): marker, IEP PMID:28587864; IEP PMID:27147737
- MIR155 (microRNA 155): marker, IEP PMID:29575671; IEP PMID:30852102
- MIR181C (microRNA 181c): marker, IEP PMID:24789793 | marker via orthology, IEA based on Mir181c (Rno)
- MIR21 (microRNA 21): marker, IEP PMID:20625373; IEP PMID:30938910
- MIR223 (microRNA 223): marker, IEP PMID:28864162
- MPL (MPL proto-oncogene, thrombopoietin receptor): marker, IEP PMID:23157389
- MX1 (MX dynamin like GTPase 1): marker via orthology, IEA based on Mx1 (Rno) | implicated, IAGP PMID:25239021; IAGP PMID:29271328
- MYC (MYC proto-oncogene, bHLH transcription factor): marker, IEP PMID:23108410
- NCR1 (natural cytotoxicity triggering receptor 1): marker, IEP PMID:16322112; IEP PMID:20550548; IEP PMID:21695691; 5 more
- NCR3 (natural cytotoxicity triggering receptor 3): marker, IEP PMID:17553896; IEP PMID:21168454; IEP PMID:16322112; 3 more
- NFKB1 (nuclear factor kappa B subunit 1): implicated, IAGP PMID:26827631
- NFKBIA (NFKB inhibitor alpha): implicated, IAGP PMID:30056167
- PDCD1 (programmed cell death 1): implicated, IAGP PMID:25747035
- PLAU (plasminogen activator, urokinase): implicated, IDA PMID:19628656
- PPARA (peroxisome proliferator activated receptor alpha): marker via orthology, IEA based on Ppara (Rno) | marker, IEP PMID:15685545
- PRF1 (perforin 1): marker, IEP PMID:25148254
- PTX3 (pentraxin 3): marker, IEP PMID:26400151
- SAMHD1 (SAM and HD domain containing deoxynucleoside triphosphate triphosphohydrolase 1): implicated, IAGP PMID:24317272
- SLC11A1 (solute carrier family 11 member 1): implicated, IAGP PMID:14960532
- SLC6A4 (solute carrier family 6 member 4): implicated, IAGP PMID:26609890
- SMAD4 (SMAD family member 4): marker, IEP PMID:29924446
- SPP1 (secreted phosphoprotein 1): implicated, IAGP PMID:15868370
- STAT1 (signal transducer and activator of transcription 1): marker, IEP PMID:26216956
- STAT2 (signal transducer and activator of transcription 2): marker, IEP PMID:26216956
- STAT3 (signal transducer and activator of transcription 3): marker, IEP PMID:17318196
- TERT (telomerase reverse transcriptase): marker, IEP PMID:24634940
- TLR3 (toll like receptor 3): marker, IEP PMID:21623661; IEP PMID:19674283; IEP PMID:28480979 | implicated, IAGP PMID:23240626; IAGP PMID:30321082; IAGP PMID:29947302; 3 more
- TLR4 (toll like receptor 4): implicated, IAGP PMID:26095186 | marker, IEP PMID:26095186
- TLR9 (toll like receptor 9): implicated, IAGP PMID:28062211 | marker, IEP PMID:27184185; IEP PMID:23026026; IEP PMID:19513613
- TNF (tumor necrosis factor): marker, IEP PMID:9440625; IEP PMID:25708446; IEP PMID:9047083
- TNFRSF1A (TNF receptor superfamily member 1A): marker, IEP PMID:21152182
- TREM1 (triggering receptor expressed on myeloid cells 1): marker, IEP PMID:27328755
- USP18 (ubiquitin specific peptidase 18): marker, IEP PMID:28036111
- VDR (vitamin D receptor): implicated, IAGP PMID:27263300
- XRCC1 (X-ray repair cross complementing 1): implicated, IAGP PMID:29935355
- ZC3H12A (zinc finger CCCH-type containing 12A): marker, IEP PMID:25225661

Shown not to apply (5):
- IL10 : not implicated, IAGP PMID:28340949; IAGP PMID:29247709
- VDR : not implicated, IAGP PMID:26725771
- IL6 : not implicated, IAGP PMID:28340949
- ADAR : not implicated, IAGP PMID:26911666
- CCR5 : not implicated, IAGP PMID:14673528
